# mmu-miR-19b-3p (part 3 of 3)

Organism: Mus musculus
Source: DIANA-TarBase v9

Targets supported by HITS-CLIP, continued:
Slc44a1, Slc44a2, Slc48a1, Slc4a4, Slc4a7, Slc50a1, Slc52a2, Slc5a3, Slc61a1, Slc6a1, Slc6a11, Slc6a13, Slc6a17, Slc6a6, Slc6a8, Slc6a9, Slc71a2, Slc72a1, Slc75a1, Slc7a1, Slc7a11, Slc7a2, Slc7a5, Slc7a6, Slc8a1,
Slc8b1, Slc9a6, Slc9a8, Slc9a9, Slco1a1, Slco1b2, Slco1c1, Slco3a1, Slco4a1, Slf1, Slf2, Slfn1, Slfn2, Slfn3, Slirp, Slit2, Slitrk1, Slitrk2, Slitrk3, Slk, Slmap, Slx4ip, Slx9, Smad1, Smad2,
Smad4, Smad5, Smad6, Smad7, Smagp, Smap1, Smarca2, Smarca4, Smarca5, Smarcad1, Smarcal1, Smarcc1, Smarcc2, Smarcd1, Smarcd2, Smarce1, Smc1a, Smc3, Smc4, Smc5, Smc6, Smchd1, Smcr8, Smdt1, Smg1,
Smg5, Smg7, Smg8, Smim12, Smim13, Smim14, Smim15, Smim3, Smim7, Smndc1, Smoc1, Smoc2, Smpd3, Smpd4, Smpdl3a, Sms, Smtn, Smu1, Smug1, Smurf1, Smurf2, Smyd5, Snai1, Snai2, Snap23,
Snap25, Snap91, Snapc1, Snapc2, Snapc3, Snapin, Snca, Snf8, Snhg11, Snip1, Snn, Snph, Snrk, Snrnp200, Snrnp27, Snrnp40, Snrnp48, Snrnp70, Snrpa, Snrpb, Snrpd3, Sntb1, Sntb2, Snw1, Snx12,
Snx13, Snx16, Snx17, Snx18, Snx19, Snx2, Snx20, Snx25, Snx27, Snx3, Snx30, Snx33, Snx4, Snx6, Snx9, Soat1, Sobp, Socs1, Socs2, Socs3, Socs4, Socs5, Socs6, Sod2, Son,
Sorbs2, Sorl1, Sos1, Sos2, Sowahc, Sox11, Sox12, Sox4, Sox6, Sox8, Sox9, Sp1, Sp100, Sp2, Sp3, Sp4, Sp8, Spaca6, Spag5, Spag7, Spag9, Sparc, Sparcl1, Spart, Spast,
Spata13, Spata6, Spc24, Spcs2, Spcs3, Spdl1, Specc1, Spen, Spg21, Sphk2, Spin1, Spin4, Spire1, Spn, Spock2, Spop, Spopl, Spp1, Sppl2a, Sppl3, Spred1, Spred2, Spry2, Spryd3, Spryd4,
Sptan1, Sptb, Sptbn1, Sptlc1, Sptlc2, Sptssa, Spty2d1, Sqle, Sqstm1, Srbd1, Src, Srcap, Srd5a1, Srebf1, Srebf2, Srek1, Srek1ip1, Srf, Srfbp1, Srgap2, Srgap3, Srgn, Srl, Srp19, Srp72,
Srp9, Srpk1, Srpk2, Srpra, Srprb, Srpx2, Srr, Srrm1, Srrm2, Srrm4, Srrt, Srsf1, Srsf10, Srsf11, Srsf2, Srsf3, Srsf4, Srsf6, Srsf7, Srxn1, Ss18l1, Ssb, Ssc4d, Ssh1, Ssh2,
Ssh3, Sspn, Ssr1, Ssr3, Ssr4, Ssrp1, Ssx2ip, St13, St3gal1, St3gal4, St3gal5, St6gal1, St6galnac4, St6galnac6, St7, St8sia1, St8sia4, St8sia6, Stag1, Stag2, Stam, Stambpl1, Stard13, Stard4, Stard5,
Stard7, Stard9, Stat1, Stat2, Stat3, Stat4, Stat5a, Stat5b, Stat6, Stau1, Stau2, Stc1, Stc2, Steap3, Steap4, Stim1, Stim2, Stk11, Stk11ip, Stk17b, Stk24, Stk25, Stk26, Stk3, Stk35,
Stk38, Stk38l, Stk39, Stk4, Stk40, Stom, Ston1, Stox2, Stra6l, Stradb, Strap, Strip1, Strn3, Strn4, Stt3a, Stx11, Stx16, Stx17, Stx1b, Stx5a, Stx7, Stxbp3, Stxbp5, Sub1, Sucla2,
Suclg1, Suco, Suds3, Sufu, Sugct, Sugp1, Sugt1, Sulf1, Sumf2, Sumo3, Sun1, Sun2, Suox, Supt16, Supt20, Supt5, Supt6, Supv3l1, Surf4, Surf6, Susd1, Susd6, Suv39h1, Suv39h2, Svil,
Swap70, Swsap1, Swt1, Syap1, Sympk, Syn1, Syncrip, Syne1, Syne2, Syne3, Synj1, Synj2, Synpo, Synpo2l, Synpr, Synrg, Syp, Sypl1, Syt1, Syt11, Syt14, Sytl2, Szrd1, Szt2, Tab2,
Tab3, Tacc1, Tacc2, Tacc3, Tada1, Taf1, Taf10, Taf15, Taf1a, Taf2, Taf3, Taf4, Taf4b, Taf5, Taf5l, Taf6, Taf7, Taf9, Taf9b, Tagln, Tagln2, Tagln3, Taldo1, Tanc1, Tanc2,
Tango2, Tank, Taok1, Taok3, Tap1, Tapbp, Tapt1, Tarbp1, Tars1, Tars2, Tars3, Tasor2, Tasp1, Tatdn2, Tax1bp1, Tbc1d1, Tbc1d10a, Tbc1d10c, Tbc1d12, Tbc1d14, Tbc1d15, Tbc1d19, Tbc1d20, Tbc1d22a, Tbc1d22b,
Tbc1d23, Tbc1d24, Tbc1d25, Tbc1d2b, Tbc1d30, Tbc1d5, Tbc1d7, Tbc1d8, Tbc1d8b, Tbc1d9b, Tbca, Tbccd1, Tbcd, Tbcel, Tbck, Tbk1, Tbl1x, Tbl1xr1, Tbl2, Tbp, Tbpl1, Tbrg4, Tbx15, Tbx21, Tbx3,
Tcerg1, Tcf12, Tcf20, Tcf25, Tcf4, Tcf7, Tcof1, Tcp1, Tcp11l2, Tdo2, Tdrd3, Tdrd7, Tead1, Tead3, Tead4, Tec, Tecpr2, Tef, Tek, Tenm3, Tent2, Tent4a, Tent4b, Tent5a, Tent5c,
Tep1, Terf2, Terf2ip, Tes, Tesk2, Tet1, Tet2, Tex10, Tex15, Tex2, Tex261, Tex264, Tex30, Tfam, Tfdp1, Tfdp2, Tfe3, Tfg, Tfip11, Tfrc, Tgds, Tgfb1, Tgfb2, Tgfb3, Tgfbr1,
Tgfbr2, Tgfbr3, Tgfbrap1, Tgif1, Tgif2, Tgm1, Tgm2, Tgoln1, Tgs1, Tgtp1, Tgtp2, Thada, Thap11, Thap12, Thbd, Thbs1, Themis, Thoc1, Thoc3, Thoc5, Thrap3, Thumpd3, Thy1, Tia1, Tial1,
Tiam1, Ticam1, Ticrr, Tifa, Tigd2, Timeless, Timm10, Timm17a, Timm21, Timm29, Timm8b, Timm9, Timmdc1, Timp1, Timp2, Timp3, Tinf2, Tiparp, Tipin, Tiprl, Tjap1, Tjp1, Tjp2, Tkt, Tlcd1,
Tlcd3a, Tle3, Tle4, Tlk1, Tlk2, Tln1, Tln2, Tlnrd1, Tlr4, Tm2d3, Tm4sf1, Tm6sf1, Tm6sf2, Tm7sf2, Tm7sf3, Tm9sf1, Tm9sf2, Tm9sf3, Tmbim1, Tmbim4, Tmbim6, Tmcc1, Tmco1, Tmco4, Tmco6,
Tmed3, Tmed4, Tmed5, Tmed7, Tmed8, Tmeff1, Tmem101, Tmem106b, Tmem109, Tmem11, Tmem123, Tmem126a, Tmem126b, Tmem127, Tmem128, Tmem129, Tmem131, Tmem131l, Tmem135, Tmem138, Tmem143, Tmem14a, Tmem150a, Tmem151b, Tmem161b,
Tmem164, Tmem165, Tmem167, Tmem167b, Tmem168, Tmem170, Tmem170b, Tmem175, Tmem176a, Tmem178b, Tmem181a, Tmem182, Tmem183a, Tmem184b, Tmem185a, Tmem185b, Tmem19, Tmem205, Tmem209, Tmem214, Tmem229b, Tmem242, Tmem256, Tmem259, Tmem260,
Tmem263, Tmem268, Tmem278, Tmem33, Tmem38a, Tmem39a, Tmem39b, Tmem40, Tmem43, Tmem45a, Tmem47, Tmem50b, Tmem59, Tmem60, Tmem63a, Tmem63b, Tmem64, Tmem65, Tmem68, Tmem71, Tmem87a, Tmem94, Tmem98, Tmem9b, Tmf1,
Tmod2, Tmod3, Tmpo, Tmppe, Tmt1a, Tmt1b, Tmtc2, Tmtc3, Tmub1, Tmx1, Tmx3, Tmx4, Tnf, Tnfaip1, Tnfaip3, Tnfaip8, Tnfaip8l1, Tnfrsf12a, Tnfrsf18, Tnfrsf1b, Tnfrsf26, Tnfrsf4, Tnfrsf8, Tnfrsf9, Tnfsf10,
Tnfsf11, Tnfsf8, Tnik, Tnip1, Tnks, Tnks2, Tnnc1, Tnnc2, Tnnt1, Tnnt3, Tnpo1, Tnpo2, Tnpo3, Tnrc18, Tnrc6b, Tnrc6c, Tns1, Tns2, Tns3, Tob1, Tob2, Tollip, Tomm70a, Top1, Top1mt,
Top2a, Top3b, Topbp1, Topors, Tor1aip1, Tor1aip2, Tor2a, Tor4a, Tox, Tox4, Tpcn1, Tpd52l2, Tpgs2, Tpi1, Tpm1, Tpm3, Tpm4, Tpp1, Tpp2, Tppp3, Tpr, Tpra1, Tpst1, Tpx2, Tra2a,
Trabd2b, Tradd, Traf1, Traf3, Traf4, Traf6, Trafd1, Trak1, Trak2, Tram1, Tram2, Trank1, Trap1, Trappc1, Trappc10, Trappc11, Trappc12, Trappc2, Trappc2l, Trappc4, Trappc8, Trdn, Trhde, Trib1, Trib2,
Trib3, Trim13, Trim16, Trim2, Trim23, Trim24, Trim25, Trim26, Trim28, Trim32, Trim33, Trim35, Trim37, Trim44, Trim56, Trim59, Trim63, Trim68, Trim72, Trim8, Trio, Triobp, Trip11, Trip12, Trip13,
Trip4, Trir, Trmt10c, Trmt11, Trmt1l, Trmt2a, Trmt5, Trmt6, Trnt1, Trp53, Trp53bp1, Trp53bp2, Trp53i13, Trp53inp1, Trp53inp2, Trp53rkb, Trpc4ap, Trpm4, Trpm7, Trps1, Trrap, Tsc1, Tsc2, Tsc22d1, Tsc22d2,
Tsc22d3, Tshz1, Tshz3, Tsku, Tsn, Tsnax, Tspan11, Tspan12, Tspan18, Tspan2, Tspan3, Tspan31, Tspan32, Tspan4, Tspan5, Tspan7, Tspan9, Tspo, Tspyl1, Tspyl3, Tsr1, Tstd3, Ttbk2, Ttc13, Ttc14,
Ttc17, Ttc28, Ttc3, Ttc33, Ttc38, Ttc39b, Ttc7, Ttc8, Ttc9, Ttc9c, Ttf2, Tti1, Ttk, Ttll12, Ttll4, Ttll5, Ttll7, Ttn, Ttpa, Ttpal, Ttr, Ttyh3, Tuba1a, Tuba4a, Tubb2a,
Tubb5, Tubb6, Tube1, Tubg1, Tubgcp3, Tubgcp5, Tubgcp6, Tuft1, Tulp4, Tusc2, Tut1, Tut4, Tvp23b, Twf1, Twnk, Twsg1, Txk, Txlna, Txlnb, Txn1, Txndc11, Txndc12, Txndc16, Txndc5, Txndc9,
Txnip, Txnl1, Txnl4a, Txnrd1, Tyk2, U2af1, U2af2, U2surp, Uap1l1, Uba1, Uba2, Uba3, Uba6, Ubac1, Ubac2, Ubap1, Ubap2, Ubap2l, Ubash3a, Ubash3b, Ube2a, Ube2c, Ube2d1, Ube2d2a, Ube2e1,
Ube2g1, Ube2g2, Ube2h, Ube2i, Ube2j1, Ube2k, Ube2l3, Ube2n, Ube2o, Ube2q1, Ube2r2, Ube2t, Ube2v2, Ube2w, Ube2z, Ube3a, Ube3b, Ube3c, Ube4a, Ube4b, Ubfd1, Ubiad1, Ubl3, Ubl7, Ubn1,
Ubn2, Ubp1, Ubqln1, Ubqln2, Ubr1, Ubr2, Ubr3, Ubr4, Ubr5, Ubxn4, Ubxn7, Uck2, Ucp2, Uevld, Ufc1, Ufd1, Ufm1, Ufsp2, Ugcg, Ugdh, Uggt1, Uggt2, Ugp2, Ugt1a1, Ugt1a5,
Ugt2b1, Ugt2b34, Ugt2b35, Ugt2b36, Ugt2b38, Ugt3a1, Ugt8a, Uhmk1, Uhrf2, Ulbp1, Ulk1, Ulk2, Ulk3, Umad1, Umps, Unc119b, Unc13a, Unc13d, Unc45b, Unc50, Unc5cl, Unc93b1, Unk, Unkl, Uox,
Upf1, Upf2, Upf3b, Upp1, Upp2, Uqcc1, Uqcc6, Uqcrc1, Uqcrc2, Uqcrfs1, Urad, Urb1, Urgcp, Uri1, Urm1, Uroc1, Usb1, Usf1, Usf3, Uso1, Usp10, Usp12, Usp13, Usp14, Usp15,
Usp18, Usp19, Usp2, Usp20, Usp22, Usp24, Usp25, Usp27x, Usp28, Usp3, Usp31, Usp32, Usp33, Usp34, Usp36, Usp37, Usp38, Usp4, Usp40, Usp42, Usp45, Usp46, Usp47, Usp48, Usp49,
Usp5, Usp53, Usp7, Usp8, Usp9x, Uspl1, Ust, Utp11, Utp14a, Utp14b, Utp15, Utp18, Utp20, Utp23, Utp25, Utp4, Utp6, Utrn, Uty, Uxs1, Vac14, Vamp1, Vamp2, Vamp3, Vangl2,
Vapa, Vars1, Vars2, Vash2, Vasn, Vat1, Vav2, Vav3, Vbp1, Vcam1, Vcan, Vcf1, Vcl, Vcp, Vcpip1, Vdac1, Vdac2, Vdr, Vegfa, Vezf1, Vezt, Vgll3, Vgll4, Vhl, Vim,
Vipas39, Virma, Vkorc1, Vkorc1l1, Vldlr, Vmp1, Vopp1, Vps11, Vps13a, Vps13b, Vps13c, Vps13d, Vps26b, Vps26c, Vps28, Vps29, Vps33a, Vps35, Vps36, Vps37b, Vps37c, Vps41, Vps45, Vps4b, Vps53,
Vps54, Vps8, Vrk1, Vsig4, Vtn, Vwa8, Vwce, Wac, Wapl, Wars1, Wasf2, Washc2, Washc4, Washc5, Wbp11, Wbp2, Wdfy1, Wdfy2, Wdfy3, Wdhd1, Wdr1, Wdr11, Wdr13, Wdr20, Wdr3,
Wdr33, Wdr36, Wdr37, Wdr4, Wdr43, Wdr44, Wdr45, Wdr45b, Wdr47, Wdr48, Wdr5, Wdr59, Wdr6, Wdr62, Wdr82, Wdr83os, Wdr89, Wdr91, Wee1, Wipf1, Wipf2, Wipi1, Wipi2, Wls, Wnt9a,
Wrn, Wrnip1, Wsb1, Wsb2, Wtap, Wwc1, Wwc2, Wwp1, Wwp2, Wwtr1, Xbp1, Xcl1, Xiap, Xkr4, Xkr5, Xpc, Xpnpep1, Xpnpep3, Xpo1, Xpo4, Xpo5, Xpo6, Xpot, Xpr1, Xrcc1,
Xrcc2, Xrcc4, Xrcc5, Xrn1, Xrn2, Xtbd1, Xxylt1, Xylt1, Xylt2, Yaf2, Yap1, Yars1, Ybx3, Yeats2, Yeats4, Yif1b, Yipf1, Yipf2, Yipf3, Yipf4, Yipf5, Yipf6, Ykt6, Ylpm1, Yme1l1,
Yod1, Ypel2, Ypel5, Yrdc, Ythdc1, Ythdc2, Ythdf1, Ythdf2, Ythdf3, Ywhab, Ywhae, Ywhag, Yy1, Zbed6, Zbtb1, Zbtb10, Zbtb11, Zbtb18, Zbtb20, Zbtb21, Zbtb26, Zbtb33, Zbtb34, Zbtb35, Zbtb37,
Zbtb38, Zbtb39, Zbtb4, Zbtb41, Zbtb42, Zbtb43, Zbtb44, Zbtb47, Zbtb49, Zbtb5, Zbtb6, Zbtb7a, Zbtb7b, Zbtb7c, Zbtb9, Zc2hc1a, Zc3h12c, Zc3h12d, Zc3h13, Zc3h14, Zc3h15, Zc3h4, Zc3h6, Zc3h7a, Zc3h7b,
Zc3h8, Zc3hav1, Zc3hav1l, Zcchc14, Zcchc17, Zcchc2, Zcchc24, Zcchc3, Zcchc7, Zcchc8, Zcchc9, Zdhhc13, Zdhhc17, Zdhhc18, Zdhhc2, Zdhhc20, Zdhhc21, Zdhhc23, Zdhhc3, Zdhhc4, Zdhhc5, Zdhhc9, Zeb1, Zeb2, Zer1,
Zfand3, Zfand5, Zfand6, Zfat, Zfc3h1, Zfhx3, Zfhx4, Zfp1007, Zfp106, Zfp11, Zfp110, Zfp111, Zfp113, Zfp119a, Zfp119b, Zfp120, Zfp14, Zfp141, Zfp143, Zfp146, Zfp148, Zfp207, Zfp217, Zfp229, Zfp236,
Zfp248, Zfp251, Zfp26, Zfp263, Zfp266, Zfp275, Zfp276, Zfp280b, Zfp280c, Zfp280d, Zfp281, Zfp282, Zfp292, Zfp317, Zfp318, Zfp319, Zfp322a, Zfp326, Zfp36, Zfp362, Zfp365, Zfp367, Zfp369, Zfp36l1, Zfp36l2,
Zfp386, Zfp39, Zfp395, Zfp398, Zfp407, Zfp433, Zfp445, Zfp451, Zfp46, Zfp462, Zfp507, Zfp512, Zfp512b, Zfp516, Zfp518a, Zfp52, Zfp53, Zfp568, Zfp58, Zfp592, Zfp597, Zfp598, Zfp599, Zfp60, Zfp605,
Zfp607a, Zfp608, Zfp609, Zfp62, Zfp626, Zfp638, Zfp644, Zfp652, Zfp653, Zfp654, Zfp655, Zfp664, Zfp668, Zfp687, Zfp697, Zfp703, Zfp704, Zfp708, Zfp709, Zfp710, Zfp729a, Zfp740, Zfp748, Zfp758, Zfp760,
Zfp763, Zfp768, Zfp770, Zfp780b, Zfp781a, Zfp788, Zfp800, Zfp81, Zfp825, Zfp827, Zfp830, Zfp831, Zfp866, Zfp869, Zfp87, Zfp871, Zfp874b, Zfp90, Zfp91, Zfp930, Zfp933, Zfp937, Zfp938, Zfp942, Zfp943,
Zfp945, Zfp948, Zfp950, Zfp951, Zfp952, Zfp955b, Zfp958, Zfp959, Zfp961, Zfp97, Zfp970, Zfp971, Zfr, Zfta, Zfx, Zfyve16, Zfyve19, Zfyve21, Zfyve26, Zfyve9, Zhx1, Zhx3, Zic1, Zik1, Zim1,
Zkscan1, Zkscan17, Zkscan3, Zkscan7, Zkscan8, Zmat1, Zmat2, Zmat3, Zmiz1, Zmiz2, Zmym1, Zmym2, Zmym3, Zmym4, Zmym5, Zmym6, Zmynd11, Zmynd8, Znfx1, Znhit6, Znrf1, Znrf2, Znrf3, Zranb1, Zranb2,
Zranb3, Zscan26, Zswim3, Zswim8, Zwilch, Zwint, Zxdb, Zxdc, Zyg11b, Zyx, Zzef1, Zzz3

Targets supported by HITS-CLIP, Western Blot, qCLASH, qPCR (1):
Pten

Targets supported by HITS-CLIP, Western Blot, qPCR (1):
Abca1

Targets supported by HITS-CLIP, qCLASH (135):
- Acbd5 (acyl-Coenzyme A binding domain containing 5)
- Adss2 (adenylosuccinate synthase 2)
- Agfg1 (ArfGAP with FG repeats 1)
- Alms1 (ALMS1, centrosome and basal body associated)
- Api5 (apoptosis inhibitor 5)
- Arhgap11a (Rho GTPase activating protein 11A)
- Atl3 (atlastin GTPase 3)
- Atrx (ATRX, chromatin remodeler)
- Avl9 (AVL9 cell migration associated)
- Bcl2l11 (BCL2 like 11)
- Bptf (bromodomain PHD finger transcription factor)
- Brd10 (bromodomain containing 10)
- Brwd3 (bromodomain and WD repeat domain containing 3)
- Btg1 (BTG anti-proliferation factor 1)
- Camsap1 (calmodulin regulated spectrin-associated protein 1)
- Cbx6 (chromobox 6)
- Ccnt2 (cyclin T2)
- Cct3 (chaperonin containing TCP1 subunit 3)
- Cd164 (CD164 antigen)
- Cd83 (CD83 antigen)
- Cdkn1b (cyclin dependent kinase inhibitor 1B)
- Cep350 (centrosomal protein 350)
- Cltc (clathrin heavy chain)
- Cpeb2 (cytoplasmic polyadenylation element binding protein 2)
- Csnk1a1 (casein kinase 1, alpha 1)
- Ctr9 (CTR9 homolog, Paf1/RNA polymerase II complex component)
- Dcbld2 (discoidin, CUB and LCCL domain containing 2)
- Dcun1d1 (defective in cullin neddylation 1 domain containing 1)
- Ddx17 (DEAD box helicase 17)
- Ddx27 (DEAD box helicase 27)
- Dmxl1 (Dmx-like 1)
- Dnajb5 (DnaJ heat shock protein family (Hsp40) member B5)
- E2f2 (E2F transcription factor 2)
- Efr3a (EFR3 homolog A)
- Eif4a2 (eukaryotic translation initiation factor 4A2)
- Eif4b (eukaryotic translation initiation factor 4B)
- Ern1 (endoplasmic reticulum to nucleus signalling 1)
- Evi5 (ecotropic viral integration site 5)
- Ewsr1 (Ewing sarcoma breakpoint region 1)
- Fasn (fatty acid synthase)
- Fbxl5 (F-box and leucine-rich repeat protein 5)
- Fem1c (fem 1 homolog c)
- Foxo1 (forkhead box O1)
- Gapdh (glyceraldehyde-3-phosphate dehydrogenase)
- Gdi2 (GDP dissociation inhibitor 2)
- Gm28043 (predicted gene, 28043)
- Gna11 (guanine nucleotide binding protein, alpha 11)
- Grsf1 (G-rich RNA sequence binding factor 1)
- Hbp1 (high mobility group box transcription factor 1)
- Hif1an (hypoxia-inducible factor 1, alpha subunit inhibitor)
- Htt (huntingtin)
- Ier5 (immediate early response 5)
- Ints13 (integrator complex subunit 13)
- Itpkb (inositol 1,4,5-trisphosphate 3-kinase B)
- Jmjd1c (jumonji domain containing 1C)
- Kdm2a (lysine (K)-specific demethylase 2A)
- Khdc4 (KH domain containing 4, pre-mRNA splicing factor)
- Kmt2c (lysine (K)-specific methyltransferase 2C)
- Lrrcc1 (leucine rich repeat and coiled-coil domain containing 1)
- Luc7l2 (LUC7-like 2 (S. cerevisiae))
- Map2k1 (mitogen-activated protein kinase kinase 1)
- Map2k2 (mitogen-activated protein kinase kinase 2)
- Mier1 (MEIR1 treanscription regulator)
- Mink1 (misshapen-like kinase 1 (zebrafish))
- Miso1 (mitochondrial inner membrane subdomain organizer 1)
- Mmab (methylmalonic aciduria (cobalamin deficiency) cblB type homolog (human))
- Mylip (myosin regulatory light chain interacting protein)
- Myo1c (myosin IC)
- Nbeal2 (neurobeachin-like 2)
- Ngrn (neugrin, neurite outgrowth associated)
- Noc3l (NOC3 like DNA replication regulator)
- Nom1 (nucleolar protein with MIF4G domain 1)
- Nucleolin (nucleolin multifunctional protein)
- Opa1 (OPA1, mitochondrial dynamin like GTPase)
- Otud4 (OTU domain containing 4)
- Pafah1b3 (platelet-activating factor acetylhydrolase, isoform 1b, subunit 3)
- Patl1 (protein associated with topoisomerase II homolog 1 (yeast))
- Pdia3 (protein disulfide isomerase associated 3)
- Pggt1b (protein geranylgeranyltransferase type I, beta subunit)
- Phaf1 (phagosome assembly factor 1)
- Pip4k2c (phosphatidylinositol-5-phosphate 4-kinase, type II, gamma)
- Pola1 (polymerase (DNA directed), alpha 1)
- Pou2af1 (POU domain, class 2, associating factor 1)
- Pou2f1 (POU domain, class 2, transcription factor 1)
- Ppp1r8 (protein phosphatase 1, regulatory subunit 8)
- Prc1 (protein regulator of cytokinesis 1)
- Prdx3 (peroxiredoxin 3)
- Rab3gap1 (RAB3 GTPase activating protein subunit 1)
- Rack1 (receptor for activated C kinase 1)
- Rapgef6 (Rap guanine nucleotide exchange factor (GEF) 6)
- Rars1 (arginyl-tRNA synthetase 1)
- Rasa2 (RAS p21 protein activator 2)
- Rasgrp1 (RAS guanyl releasing protein 1)
- Rbm15 (RNA binding motif protein 15)
- Rfx5 (regulatory factor X, 5 (influences HLA class II expression))
- Rictor (RPTOR independent companion of MTOR, complex 2)
- Rpl4 (ribosomal protein L4)
- Rras2 (RAS oncogene related 2)
- Rrm1 (ribonucleotide reductase M1)
- Scd2 (stearoyl-Coenzyme A desaturase 2)
- Septin10 (septin 10)
- Setdb1 (SET domain, bifurcated 1)
- Sft2d2 (SFT2 domain containing 2)
- Ski (ski proto-oncogene)
- Skil (SKI-like proto-oncogene)
- Slc35e1 (solute carrier family 35, member E1)
- Slc38a2 (solute carrier family 38, member 2)
- Slc9a1 (solute carrier family 9 (sodium/hydrogen exchanger), member 1)
- Sltm (SAFB-like, transcription modulator)
- Smc2 (structural maintenance of chromosomes 2)
- Snx5 (sorting nexin 5)
- Stam2 (signal transducing adaptor molecule (SH3 domain and ITAM motif) 2)
- Stt3b (STT3, subunit of the oligosaccharyltransferase complex, homolog B (S. cerevisiae))
- Stx12 (syntaxin 12)
- Suz12 (SUZ12 polycomb repressive complex 2 subunit)
- Tardbp (TAR DNA binding protein)
- Tasor (transcription activation suppressor)
- Tet3 (tet methylcytosine dioxygenase 3)
- Thoc2 (THO complex 2)
- Tmem245 (transmembrane protein 245)
- Tmem38b (transmembrane protein 38B)
- Tnrc6a (trinucleotide repeat containing 6a)
- Togaram1 (TOG array regulator of axonemal microtubules 1)
- Top2b (topoisomerase (DNA) II beta)
- Tor1b (torsin family 1, member B)
- Ube2d3 (ubiquitin-conjugating enzyme E2D 3)
- Urb2 (URB2 ribosome biogenesis 2 homolog (S. cerevisiae))
- Vps35l (VPS35 endosomal protein sorting factor like)
- Vps37a (vacuolar protein sorting 37A)
- Wasl (WASP like actin nucleation promoting factor)
- Wbp1l (WW domain binding protein 1 like)
- Wbp4 (WW domain binding protein 4)
- Wdr26 (WD repeat domain 26)
- Wnk1 (WNK lysine deficient protein kinase 1)
- Zfp706 (zinc finger protein 706)

Targets supported by qCLASH (33):
- mt-Nd6 (NADH dehydrogenase 6, mitochondrial)
- Taf1d (TATA-box binding protein associated factor, RNA polymerase I, D)
- Spcs1 (signal peptidase complex subunit 1 homolog (S. cerevisiae))
- Chst7 (carbohydrate sulfotransferase 7)
- Rpl23 (ribosomal protein L23)
- Psg23 (pregnancy-specific beta-1-glycoprotein 23)
- Gstt3 (glutathione S-transferase, theta 3)
- Gapdhs (glyceraldehyde-3-phosphate dehydrogenase, spermatogenic)
- Rnf26rt (ring finger protein 26, retrotransposed)
- Aspscr1 (ASPSCR1 tether for SLC2A4, UBX domain containing)
- Tmem254 (transmembrane protein 254)
- Dlec1 (deleted in lung and esophageal cancer 1)
- H2-T27 (histocompatibility 2, T region locus 27)
- mt-Co2 (cytochrome c oxidase II, mitochondrial)
- Btf3l4b (basic transcription factor 3 like 4B)
- Gm42878
- Npc1l1 (NPC1 like intracellular cholesterol transporter 1)
- Rnf225 (ring finger protein 225)
- Pa2g4 (proliferation-associated 2G4)
- Treml1 (triggering receptor expressed on myeloid cells-like 1)
- Rpl18a (ribosomal protein L18A)
- Tagap1 (T cell activation GTPase activating protein 1)
- Rpl22 (ribosomal protein L22)
- Nelfe (negative elongation factor complex member E, Rdbp)
- Morf4l1 (mortality factor 4 like 1)
- Zfp345 (zinc finger protein 345)
- Exosc4 (exosome component 4)
- Kansl2 (KAT8 regulatory NSL complex subunit 2)
- Tagap (T cell activation Rho GTPase activating protein)
- Vmn2r53 (vomeronasal 2, receptor 53)
- Itpa (inosine triphosphatase (nucleoside triphosphate pyrophosphatase))
- Cygb (cytoglobin)
- Ptprt (protein tyrosine phosphatase receptor type T)
